late onset Parkinson's disease
Rattus norvegicus, Alliance of Genome Resources disease annotations

A Parkinson's disease characterized by onset of motor symptoms typically after 60 years of age.

Identifier: DOID:0060892
Synonyms: late onset Parkinson disease; late onset Parkinson disease, hereditary; PD
Parent terms: is a Parkinson's disease
Child terms with annotated genes: Parkinson's disease 1 (2); Parkinson's disease 8 (2); Parkinson's disease 4 (1); Parkinson's disease 17 (1); Parkinson's disease 14 (1); Parkinson's disease 22 (3)
Evidence codes: IEA electronic annotation

Associated genes (16):
- Adh1c (alcohol dehydrogenase 1C (class I), gamma polypeptide): implicated via orthology, IEA based on ADH1C (Hsa)
- Atxn2 (ataxin 2): implicated via orthology, IEA based on ATXN2 (Hsa)
- Atxn3 (ataxin 3): implicated via orthology, IEA based on ATXN3 (Hsa)
- Eif4g1 (eukaryotic translation initiation factor 4 gamma 1): implicated via orthology, IEA based on EIF4G1 (Hsa)
- Gba1 (glucosylceramidase beta 1): implicated via orthology, IEA based on GBA1 (Hsa), Gba1b (Dme)
- Gstp1 (glutathione S-transferase pi 1): implicated via orthology, IEA based on GSTP1 (Hsa)
- Lrrk1 (leucine-rich repeat kinase 1): implicated via orthology, IEA based on Lrrk (Dme)
- Mapt (microtubule-associated protein tau): implicated via orthology, IEA based on MAPT (Hsa)
- Pmpcb (peptidase, mitochondrial processing subunit beta): implicated via orthology, IEA based on UQCR-C1 (Dme)
- Psap (prosaposin): implicated via orthology, IEA based on PSAP (Hsa)
- RT1-Da (RT1 class II, locus Da): implicated via orthology, IEA based on HLA-DRA (Hsa)
- Tbp (TATA box binding protein): implicated via orthology, IEA based on TBP (Hsa)
- Uchl1 (ubiquitin C-terminal hydrolase L1): implicated via orthology, IEA based on Uch (Dme)
- Uchl3 (ubiquitin C-terminal hydrolase L3): implicated via orthology, IEA based on Uch (Dme)
- Uqcrc1 (ubiquinol-cytochrome c reductase core protein 1): implicated via orthology, IEA based on UQCRC1 (Hsa)
- Zfp746 (zinc finger protein 746): implicated via orthology, IEA based on ZNF746 (Hsa)

Further genes annotated to more specific terms (8):
- Chchd10 (coiled-coil-helix-coiled-coil-helix domain containing 10)
- Chchd2 (coiled-coil-helix-coiled-coil-helix domain containing 2)
- Chchd2l3 (coiled-coil-helix-coiled-coil-helix domain containing protein 2-like 3)
- Faah (fatty acid amide hydrolase)
- Lrrk2 (leucine-rich repeat kinase 2)
- Pla2g6 (phospholipase A2 group VI)
- Snca (synuclein alpha)
- Vps35 (VPS35 retromer complex component)
